Organism: Homo sapiens
Source: CellMarker 2.0 (part 1 of 3)
Tissue: Lung
Condition: normal

Marker genes (1189):
- AAK1: single-cell sequencing (PMID 30069046)
- AARD: single-cell sequencing (PMID 30069046)
- AASDH: single-cell sequencing (PMID 30069046)
- ABCA13: single-cell sequencing (PMID 30069046)
- ABCA5: single-cell sequencing (PMID 30069046)
- ABCA9: single-cell sequencing (PMID 30069046)
- ABCC13: single-cell sequencing (PMID 30069046)
- ABCC6: single-cell sequencing (PMID 30069046)
- ABCC9: single-cell sequencing (PMID 30069046)
- ABCF3: single-cell sequencing (PMID 30069046)
- ABHD15: single-cell sequencing (PMID 30069046)
- ABHD18: reported as C4orf29; single-cell sequencing (PMID 30069046)
- ABI2: single-cell sequencing (PMID 30069046)
- ABL2: single-cell sequencing (PMID 30069046)
- ACBD7: single-cell sequencing (PMID 30069046)
- ACER3: single-cell sequencing (PMID 30069046)
- ACIN1: single-cell sequencing (PMID 30069046)
- ACKR4: single-cell sequencing (PMID 30069046)
- ACP7: reported as PAPL; single-cell sequencing (PMID 30069046)
- ACSL6: single-cell sequencing (PMID 30069046)
- ACSS3: single-cell sequencing (PMID 30069046)
- ADAM17: single-cell sequencing (PMID 30069046)
- ADAMTS2 (ADAM metallopeptidase with thrombospondin type 1 motif 2): single-cell sequencing (PMID 30069046)
- ADAR: single-cell sequencing (PMID 30069046)
- ADAT1: single-cell sequencing (PMID 30069046)
- ADCY1: single-cell sequencing (PMID 30069046)
- ADGB (androglobin): single-cell sequencing (PMID 30069046)
- ADGRE4P: reported as EMR4P; single-cell sequencing (PMID 30069046)
- ADPRS (ADP-ribosylserine hydrolase): reported as ADPRHL2; single-cell sequencing (PMID 30069046)
- AFDN: reported as MLLT4; single-cell sequencing (PMID 30069046)
- AFDN-DT: reported as MLLT4-AS1; single-cell sequencing (PMID 30069046)
- AGAP6: single-cell sequencing (PMID 30069046)
- AGBL2: single-cell sequencing (PMID 30069046)
- AGER: single-cell sequencing (PMID 30069046)
- AGMAT: single-cell sequencing (PMID 30069046)
- AHSA2P: reported as AHSA2; single-cell sequencing (PMID 30069046)
- AIPL1: single-cell sequencing (PMID 30069046)
- AIRE: single-cell sequencing (PMID 30069046)
- AK3: single-cell sequencing (PMID 30069046)
- AKAP8: single-cell sequencing (PMID 30069046)
- AKAP9: single-cell sequencing (PMID 30069046)
- AKR1D1: single-cell sequencing (PMID 30069046)
- ALG1: single-cell sequencing (PMID 30069046)
- ALKBH4: single-cell sequencing (PMID 30069046)
- ALPK1: single-cell sequencing (PMID 30069046)
- ALS2: single-cell sequencing (PMID 30069046)
- ANAPC4: single-cell sequencing (PMID 30069046)
- ANGPT2: single-cell sequencing (PMID 30069046)
- ANKIB1: single-cell sequencing (PMID 30069046)
- ANKK1: single-cell sequencing (PMID 30069046)
- ANKLE1: single-cell sequencing (PMID 30069046)
- ANKRD11: single-cell sequencing (PMID 30069046)
- ANKRD13C-DT: single-cell sequencing (PMID 30069046)
- ANKRD16: single-cell sequencing (PMID 30069046)
- ANKRD18A: single-cell sequencing (PMID 30069046)
- ANKRD20A9P: single-cell sequencing (PMID 30069046)
- ANKRD30BP2: single-cell sequencing (PMID 30069046)
- ANKRD36: single-cell sequencing (PMID 30069046)
- ANKRD36B: single-cell sequencing (PMID 30069046)
- ANKRD40CL: reported as LINC00483; single-cell sequencing (PMID 30069046)
- ANKRD45 (ankyrin repeat domain 45): single-cell sequencing (PMID 30069046)
- ANKRD62: single-cell sequencing (PMID 30069046)
- ANKS6 (ankyrin repeat and sterile alpha motif domain containing 6): single-cell sequencing (PMID 30069046)
- ANP32A-IT1 (ANP32A intronic transcript 1): single-cell sequencing (PMID 30069046)
- AOC4P (amine oxidase copper containing 4, pseudogene): single-cell sequencing (PMID 30069046)
- AOPEP: reported as C9orf3; single-cell sequencing (PMID 30069046)
- AP1S3: single-cell sequencing (PMID 30069046)
- AP4B1-AS1: single-cell sequencing (PMID 30069046)
- AP4S1 (adaptor related protein complex 4 subunit sigma 1): single-cell sequencing (PMID 30069046)
- AP5B1: single-cell sequencing (PMID 30069046)
- APOC1P1: single-cell sequencing (PMID 30069046)
- APOL6: single-cell sequencing (PMID 30069046)
- ARAP1: single-cell sequencing (PMID 30069046)
- ARFGEF3: reported as KIAA1244; single-cell sequencing (PMID 30069046)
- ARFIP2: single-cell sequencing (PMID 30069046)
- ARGFX: single-cell sequencing (PMID 30069046)
- ARGLU1: single-cell sequencing (PMID 30069046)
- ARHGAP32: single-cell sequencing (PMID 30069046)
- ARHGAP8: single-cell sequencing (PMID 30069046)
- ARHGEF26-AS1: single-cell sequencing (PMID 30069046)
- ARHGEF4: single-cell sequencing (PMID 30069046)
- ARID4B: single-cell sequencing (PMID 30069046)
- ARIH2OS: single-cell sequencing (PMID 30069046)
- ARL11 (ARF like GTPase 11): single-cell sequencing (PMID 30069046)
- ARL16: single-cell sequencing (PMID 30069046)
- ARL17A: single-cell sequencing (PMID 30069046)
- ARMC9: single-cell sequencing (PMID 30069046)
- ARMH1: reported as C1orf228; single-cell sequencing (PMID 30069046)
- ARPC4-TTLL3: single-cell sequencing (PMID 30069046)
- ARRDC3-AS1 (ARRDC3 antisense RNA 1): single-cell sequencing (PMID 30069046)
- ASB11: single-cell sequencing (PMID 30069046)
- ASB16-AS1: single-cell sequencing (PMID 30069046)
- ATAD3C: single-cell sequencing (PMID 30069046)
- ATCAY: single-cell sequencing (PMID 30069046)
- ATG14: single-cell sequencing (PMID 30069046)
- ATG16L2: single-cell sequencing (PMID 30069046)
- ATM: single-cell sequencing (PMID 30069046)
- ATP8B4: single-cell sequencing (PMID 30069046)
- ATR: single-cell sequencing (PMID 30069046)
- ATRN: single-cell sequencing (PMID 30069046)
- B3GNT6: single-cell sequencing (PMID 30069046)
- BAIAP2-DT: reported as BAIAP2-AS1; single-cell sequencing (PMID 30069046)
- BCL2L15 (BCL2 like 15): single-cell sequencing (PMID 30069046)
- BEST4: single-cell sequencing (PMID 30069046)
- BHMT2: single-cell sequencing (PMID 30069046)
- BIN3: single-cell sequencing (PMID 30069046)
- BIN3-IT1: single-cell sequencing (PMID 30069046)
- BIRC6: single-cell sequencing (PMID 30069046)
- BIVM: single-cell sequencing (PMID 30069046)
- BLZF1: single-cell sequencing (PMID 30069046)
- BMPR2: single-cell sequencing (PMID 30069046)
- BMS1P1: reported as BMS1P5; single-cell sequencing (PMID 30069046)
- BORCS7: reported as C10orf32; single-cell sequencing (PMID 30069046)
- BRIP1: single-cell sequencing (PMID 30069046)
- BSN-DT: reported as BSN-AS2; single-cell sequencing (PMID 30069046)
- BTAF1: single-cell sequencing (PMID 30069046)
- BTBD7: single-cell sequencing (PMID 30069046)
- BTBD9: single-cell sequencing (PMID 30069046)
- BTD: single-cell sequencing (PMID 30069046)
- BTN2A3P: single-cell sequencing (PMID 30069046)
- BTN3A2: single-cell sequencing (PMID 30069046)
- C14orf132: single-cell sequencing (PMID 30069046)
- C15orf40: single-cell sequencing (PMID 30069046)
- C17orf75: single-cell sequencing (PMID 30069046)
- C18orf61: single-cell sequencing (PMID 30069046)
- C1QTNF2: single-cell sequencing (PMID 30069046)
- C21orf58: single-cell sequencing (PMID 30069046)
- C2orf15: single-cell sequencing (PMID 30069046)
- C3orf62: single-cell sequencing (PMID 30069046)
- C5AR1: single-cell sequencing (PMID 30069046)
- C8orf44: single-cell sequencing (PMID 30069046)
- C8orf44-SGK3: single-cell sequencing (PMID 30069046)
- CABP4: single-cell sequencing (PMID 30069046)
- CACNG8: single-cell sequencing (PMID 30069046)
- CAMK1D: single-cell sequencing (PMID 30069046)
- CAPN10-DT: reported as CAPN10-AS1; single-cell sequencing (PMID 30069046)
- CAPRIN2: single-cell sequencing (PMID 30069046)
- CAPS2: single-cell sequencing (PMID 30069046)
- CARF (calcium responsive transcription factor): single-cell sequencing (PMID 30069046)
- CASD1: single-cell sequencing (PMID 30069046)
- CATSPER2P1 (CATSPER2 pseudogene 1): single-cell sequencing (PMID 30069046)
- CCAR1: single-cell sequencing (PMID 30069046)
- CCBE1: single-cell sequencing (PMID 30069046)
- CCDC125: single-cell sequencing (PMID 30069046)
- CCDC142: single-cell sequencing (PMID 30069046)
- CCDC144BP: single-cell sequencing (PMID 30069046)
- CCDC198: reported as C14orf105; single-cell sequencing (PMID 30069046)
- CCDC30: single-cell sequencing (PMID 30069046)
- CCDC32 (coiled-coil domain containing 32): reported as C15orf57; single-cell sequencing (PMID 30069046)
- CCDC40: single-cell sequencing (PMID 30069046)
- CCDC66: single-cell sequencing (PMID 30069046)
- CCDC88C (coiled-coil and HOOK domain protein 88C): single-cell sequencing (PMID 30069046)
- CCL5: single-cell sequencing (PMID 30069046)
- CCNL1: single-cell sequencing (PMID 30069046)
- CCNL2: single-cell sequencing (PMID 30069046)
- CCR6: single-cell sequencing (PMID 30069046)
- CD82: single-cell sequencing (PMID 30069046)
- CD84: single-cell sequencing (PMID 30069046)
- CD96: single-cell sequencing (PMID 30069046)
- CDC14B: single-cell sequencing (PMID 30069046)
- CDH23: single-cell sequencing (PMID 30069046)
- CDHR3: single-cell sequencing (PMID 30069046)
- CDK5RAP1: single-cell sequencing (PMID 30069046)
- CDK5RAP3: single-cell sequencing (PMID 30069046)
- CDKN2B-AS1 (CDKN2B and CDKN2A antisense cis and trans regulatory RNA 1): single-cell sequencing (PMID 30069046)
- CEACAM22P: single-cell sequencing (PMID 30069046)
- CEACAM5: single-cell sequencing (PMID 30069046)
- CENATAC: reported as CCDC84; single-cell sequencing (PMID 30069046)
- CEP104: single-cell sequencing (PMID 30069046)
- CEP126: reported as KIAA1377; single-cell sequencing (PMID 30069046)
- CEP162 (centrosomal protein 162): single-cell sequencing (PMID 30069046)
- CEP164: single-cell sequencing (PMID 30069046)
- CEP19: single-cell sequencing (PMID 30069046)
- CEP290: single-cell sequencing (PMID 30069046)
- CEP43: reported as FGFR1OP; single-cell sequencing (PMID 30069046)
- CEP85L: single-cell sequencing (PMID 30069046)
- CERS5: single-cell sequencing (PMID 30069046)
- CFAP100: reported as CCDC37; single-cell sequencing (PMID 30069046)
- CFAP157: reported as C9orf117; single-cell sequencing (PMID 30069046)
- CFAP410: reported as C21orf2; single-cell sequencing (PMID 30069046)
- CFAP44: reported as WDR52; single-cell sequencing (PMID 30069046)
- CFAP46 (cilia and flagella associated protein 46): reported as TTC40; single-cell sequencing (PMID 30069046)
- CFAP47: reported as CXorf30; single-cell sequencing (PMID 30069046)
- CFAP69: reported as C7orf63; single-cell sequencing (PMID 30069046)
- CFAP70: reported as TTC18; single-cell sequencing (PMID 30069046)
- CFAP74: reported as KIAA1751; single-cell sequencing (PMID 30069046)
- CFAP96: single-cell sequencing (PMID 30069046)
- CFD: single-cell sequencing (PMID 30069046)
- CFLAR: single-cell sequencing (PMID 30069046)
- CHDH: single-cell sequencing (PMID 30069046)
- CHRNB1: single-cell sequencing (PMID 30069046)
- CHST12: single-cell sequencing (PMID 30069046)
- CHST5: single-cell sequencing (PMID 30069046)
- CHURC1: single-cell sequencing (PMID 30069046)
- CLASRP: single-cell sequencing (PMID 30069046)
- CLDN16: single-cell sequencing (PMID 30069046)
- CLDN19: single-cell sequencing (PMID 30069046)
- CLEC4GP1: single-cell sequencing (PMID 30069046)
- CLHC1: single-cell sequencing (PMID 30069046)
- CLK1: single-cell sequencing (PMID 30069046)
- CLK4 (CDC like kinase 4): single-cell sequencing (PMID 30069046)
- CLMN: single-cell sequencing (PMID 30069046)
- CLMP: single-cell sequencing (PMID 30069046)
- CLN8: single-cell sequencing (PMID 30069046)
- CMBL (carboxymethylenebutenolidase homolog): single-cell sequencing (PMID 30069046)
- CNTN3: single-cell sequencing (PMID 30069046)
- CNTRL: single-cell sequencing (PMID 30069046)
- CNTROB: single-cell sequencing (PMID 30069046)
- COA7: single-cell sequencing (PMID 30069046)
- COA8: reported as APOPT1; single-cell sequencing (PMID 30069046)
- COL21A1: single-cell sequencing (PMID 30069046)
- COL7A1: single-cell sequencing (PMID 30069046)
- COMMD2 (COMM domain containing 2): single-cell sequencing (PMID 30069046)
- COX18: single-cell sequencing (PMID 30069046)
- COX19: single-cell sequencing (PMID 30069046)
- CPLANE1: reported as C5orf42; single-cell sequencing (PMID 30069046)
- CPM: single-cell sequencing (PMID 30069046)
- CPT2 (carnitine palmitoyltransferase 2): single-cell sequencing (PMID 30069046)
- CREBZF: single-cell sequencing (PMID 30069046)
- CRIPAK: single-cell sequencing (PMID 30069046)
- CROCC: single-cell sequencing (PMID 30069046)
- CRPPA: reported as ISPD; single-cell sequencing (PMID 30069046)
- CRX: single-cell sequencing (PMID 30069046)
- CSAD: single-cell sequencing (PMID 30069046)
- CSRP3: single-cell sequencing (PMID 30069046)
- CSTF3: single-cell sequencing (PMID 30069046)
- CTBP1-AS: single-cell sequencing (PMID 30069046)
- CTH (cystathionine gamma-lyase): single-cell sequencing (PMID 30069046)
- CTNS (cystinosin, lysosomal cystine transporter): single-cell sequencing (PMID 30069046)
- CUL9: single-cell sequencing (PMID 30069046)
- CWC25: single-cell sequencing (PMID 30069046)
- CXCR2: single-cell sequencing (PMID 30069046)
- CYB561: single-cell sequencing (PMID 30069046)
- CYB5D2: single-cell sequencing (PMID 30069046)
- CYB5R5: single-cell sequencing (PMID 30069046)
- CYP20A1: single-cell sequencing (PMID 30069046)
- CYP4F12: single-cell sequencing (PMID 30069046)
- DBIL5P2: single-cell sequencing (PMID 30069046)
- DBT: single-cell sequencing (PMID 30069046)
- DCAF10 (DDB1 and CUL4 associated factor 10): single-cell sequencing (PMID 30069046)
- DCAF16: single-cell sequencing (PMID 30069046)
- DCDC1: reported as DCDC5; single-cell sequencing (PMID 30069046)
- DCP1A: single-cell sequencing (PMID 30069046)
- DCTN5: single-cell sequencing (PMID 30069046)
- DCUN1D2: single-cell sequencing (PMID 30069046)
- DDX17: single-cell sequencing (PMID 30069046)
- DDX3Y: single-cell sequencing (PMID 30069046)
- DDX5: single-cell sequencing (PMID 30069046)
- DDX51: single-cell sequencing (PMID 30069046)
- DDX55: single-cell sequencing (PMID 30069046)
- DENND5B: single-cell sequencing (PMID 30069046)
- DESI1 (desumoylating isopeptidase 1): single-cell sequencing (PMID 30069046)
- DFFA: single-cell sequencing (PMID 30069046)
- DGKE: single-cell sequencing (PMID 30069046)
- DGLUCY: reported as C14orf159; single-cell sequencing (PMID 30069046)
- DIAPH2: single-cell sequencing (PMID 30069046)
- DIP2A: single-cell sequencing (PMID 30069046)
- DIP2C: single-cell sequencing (PMID 30069046)
- DIPK2B (divergent protein kinase domain 2B): reported as CXorf36; single-cell sequencing (PMID 30069046)
- DIS3L: single-cell sequencing (PMID 30069046)
- DLEC1: single-cell sequencing (PMID 30069046)
- DLEU1: single-cell sequencing (PMID 30069046)
- DLGAP1-AS2: single-cell sequencing (PMID 30069046)
- DMAC2L: reported as ATP5S; single-cell sequencing (PMID 30069046)
- DMBT1L1: reported as DMBT1P1; single-cell sequencing (PMID 30069046)
- DMBX1: single-cell sequencing (PMID 30069046)
- DMC1: single-cell sequencing (PMID 30069046)
- DMTF1: single-cell sequencing (PMID 30069046)
- DNAAF1 (dynein axonemal assembly factor 1): single-cell sequencing (PMID 30069046)
- DNAAF10: reported as WDR92; single-cell sequencing (PMID 30069046)
- DNAAF2 (dynein axonemal assembly factor 2): single-cell sequencing (PMID 30069046)
- DNAH1 (dynein axonemal heavy chain 1): single-cell sequencing (PMID 30069046)
- DNAH11: single-cell sequencing (PMID 30069046)
- DNAH12: single-cell sequencing (PMID 30069046)
- DNAH2: single-cell sequencing (PMID 30069046)
- DNAH3 (dynein axonemal heavy chain 3): single-cell sequencing (PMID 30069046)
- DNAH5: single-cell sequencing (PMID 30069046)
- DNAH7: single-cell sequencing (PMID 30069046)
- DNAJC22: single-cell sequencing (PMID 30069046)
- DNASE1: single-cell sequencing (PMID 30069046)
- DNASE2: single-cell sequencing (PMID 30069046)
- DNM1P46: single-cell sequencing (PMID 30069046)
- DNMBP: single-cell sequencing (PMID 30069046)
- DNMBP-AS1 (DNMBP antisense RNA 1): single-cell sequencing (PMID 30069046)
- DOC2A: single-cell sequencing (PMID 30069046)
- DOP1A: reported as DOPEY1; single-cell sequencing (PMID 30069046)
- DPH7: single-cell sequencing (PMID 30069046)
- DPP9: single-cell sequencing (PMID 30069046)
- DPY19L2P2: single-cell sequencing (PMID 30069046)
- DSC1: single-cell sequencing (PMID 30069046)
- DSEL: single-cell sequencing (PMID 30069046)
- DSTYK: single-cell sequencing (PMID 30069046)
- DUXA: single-cell sequencing (PMID 30069046)
- DYNC1LI2: single-cell sequencing (PMID 30069046)
- DYNC2H1: single-cell sequencing (PMID 30069046)
- DYNLT5: reported as TCTEX1D1; single-cell sequencing (PMID 30069046)
- DZANK1: single-cell sequencing (PMID 30069046)
- DZIP1L: single-cell sequencing (PMID 30069046)
- ECHDC2: single-cell sequencing (PMID 30069046)
- EFCAB11: single-cell sequencing (PMID 30069046)
- EFCAB5: single-cell sequencing (PMID 30069046)
- EFHC1 (EF-hand domain containing 1): single-cell sequencing (PMID 30069046)
- EGFEM1P: single-cell sequencing (PMID 30069046)
- EHBP1L1 (EH domain binding protein 1 like 1): single-cell sequencing (PMID 30069046)
- ELMOD1: single-cell sequencing (PMID 30069046)
- ELMOD3: single-cell sequencing (PMID 30069046)
- ELOC: reported as TCEB1; single-cell sequencing (PMID 30069046)
- EMC3-AS1: single-cell sequencing (PMID 30069046)
- EMCN: single-cell sequencing (PMID 30069046)
- ENGASE: single-cell sequencing (PMID 30069046)
- ENO2: single-cell sequencing (PMID 30069046)
- ENTPD4: single-cell sequencing (PMID 30069046)
- EPCIP: single-cell sequencing (PMID 30069046)
- EPS8L2: single-cell sequencing (PMID 30069046)
- ERAP2: single-cell sequencing (PMID 30069046)
- ERC1: single-cell sequencing (PMID 30069046)
- ERCC6L2: single-cell sequencing (PMID 30069046)
- ERCC6L2-AS1: single-cell sequencing (PMID 30069046)
- ERVK13-1: single-cell sequencing (PMID 30069046)
- ERVV-1: single-cell sequencing (PMID 30069046)
- EVI5L: single-cell sequencing (PMID 30069046)
- EXD3: single-cell sequencing (PMID 30069046)
- EXO5: single-cell sequencing (PMID 30069046)
- EXOC1: single-cell sequencing (PMID 30069046)
- EXOC3-AS1: reported as C5orf55; single-cell sequencing (PMID 30069046)
- EXOC3L2: single-cell sequencing (PMID 30069046)
- EXOG: single-cell sequencing (PMID 30069046)
- F5: single-cell sequencing (PMID 30069046)
- FAAH2 (fatty acid amide hydrolase 2): single-cell sequencing (PMID 30069046)
- FAAP24: reported as C19orf40; single-cell sequencing (PMID 30069046)
- FADS6: single-cell sequencing (PMID 30069046)
- FAHD1: single-cell sequencing (PMID 30069046)
- FAM106A: single-cell sequencing (PMID 30069046)
- FAM111A: single-cell sequencing (PMID 30069046)
- FAM111B: single-cell sequencing (PMID 30069046)
- FAM133B: single-cell sequencing (PMID 30069046)
- FAM153CP: reported as FAM153C; single-cell sequencing (PMID 30069046)
- FAM161A: single-cell sequencing (PMID 30069046)
- FAM184B: single-cell sequencing (PMID 30069046)
- FAM217B: single-cell sequencing (PMID 30069046)
- FAM219B: single-cell sequencing (PMID 30069046)
- FAM221A: single-cell sequencing (PMID 30069046)
- FAM227A: single-cell sequencing (PMID 30069046)
- FAM230B: single-cell sequencing (PMID 30069046)
- FAM74A3: single-cell sequencing (PMID 30069046)
- FAM76A (family with sequence similarity 76 member A): single-cell sequencing (PMID 30069046)
- FAM95C: single-cell sequencing (PMID 30069046)
- FANCD2: single-cell sequencing (PMID 30069046)
- FANK1: single-cell sequencing (PMID 30069046)
- FBLIM1: single-cell sequencing (PMID 30069046)
- FBXL13: single-cell sequencing (PMID 30069046)
- FBXL18: single-cell sequencing (PMID 30069046)
- FBXL19-AS1: single-cell sequencing (PMID 30069046)
- FBXL20: single-cell sequencing (PMID 30069046)
- FBXO48: single-cell sequencing (PMID 30069046)
- FBXO6: single-cell sequencing (PMID 30069046)
- FCAR: single-cell sequencing (PMID 30069046)
- FDPSP2: single-cell sequencing (PMID 30069046)
- FGD5P1: single-cell sequencing (PMID 30069046)
- FGFR2: single-cell sequencing (PMID 30069046)
- FHIP1B: reported as FAM160A2; single-cell sequencing (PMID 30069046)
- FILIP1: single-cell sequencing (PMID 30069046)
- FKBP14: single-cell sequencing (PMID 30069046)
- FKBP1AP1: single-cell sequencing (PMID 30069046)
- FLJ31104: single-cell sequencing (PMID 30069046)
- FLJ42102: single-cell sequencing (PMID 30069046)
- FLJ42627: single-cell sequencing (PMID 30069046)
- FLJ45079: single-cell sequencing (PMID 30069046)
- FLVCR1: single-cell sequencing (PMID 30069046)
- FMC1: reported as C7orf55; single-cell sequencing (PMID 30069046)
- FMN1: single-cell sequencing (PMID 30069046)
- FNBP1: single-cell sequencing (PMID 30069046)
- FNBP4: single-cell sequencing (PMID 30069046)
- FRAS1: single-cell sequencing (PMID 30069046)
- FRMD6-AS1: single-cell sequencing (PMID 30069046)
- FRY-AS1: single-cell sequencing (PMID 30069046)
- FSD2: single-cell sequencing (PMID 30069046)
- FUT2: single-cell sequencing (PMID 30069046)
- FUT6: single-cell sequencing (PMID 30069046)
- FXN: single-cell sequencing (PMID 30069046)
- GABPB1-AS1: single-cell sequencing (PMID 30069046)
- GABRB3: single-cell sequencing (PMID 30069046)
- GALM: single-cell sequencing (PMID 30069046)
- GALNT6: single-cell sequencing (PMID 30069046)
- GAMT: single-cell sequencing (PMID 30069046)
- GARIN1A: single-cell sequencing (PMID 30069046)
- GAS7: single-cell sequencing (PMID 30069046)
- GATD1: reported as PDDC1; single-cell sequencing (PMID 30069046)
- GBP4: single-cell sequencing (PMID 30069046)
- GCAT: single-cell sequencing (PMID 30069046)
- GDAP1L1: single-cell sequencing (PMID 30069046)
- GDPD1: single-cell sequencing (PMID 30069046)

Cell type: SLC16A7+ cell, Lung
Cell Ontology: CL:0000066
Papers: A single-cell atlas of the airway epithelium reveals the CFTR-rich pulmonary ionocyte. Nature 2018 (PMID 30069046)
